Transcription factor: Ikzf1 (IKAROS family zinc finger 1) (part 4 of 6)
Species: Mus musculus
Database: UniBind robust binding sites
Method: ChIP-seq peaks with a well-placed motif match, within 1000 bases of a transcription start site; from most of the collection's experiments

Genes with a site, most supported first, continued:
Sorbs3, Gm4240, Slc39a14, Dmtn, Lrrc63, Zc3h13, Tpt1, Gm4285, Gpalpp1, Nufip1, Dgkh, Kbtbd7, Pibf1, Dis3, ENSMUSG00000114980, Scel, Dzip1, Mbnl2, Rap2a, Gm20957, Dnajc21, Sub1, ENSMUSG00000115441, Otulin, Gm49300,
Marchf6, Mtdh, Fbxo43, Gm41300, Gm34529, Gm15941, Atp6v1c1, Eif3e, Trps1, Mir1907, Med30, Gm22488, Fbxo32, Tmem65, Mtss1, Gm19510, ENSMUSG00000115676, Dnaaf11, St3gal1, Dennd3, Ly6c2, ENSMUSG00000099034, Top1mt, Mafa, Gsdmd,
Slc39a4, Kifc2, Zftraf1, ENSMUSG00000116413, Triobp, Ankrd54, Cby1, Fam227a, Josd1, ENSMUSG00000105167, Mief1, Xpnpep3, St13, Rangap1, Snu13, Gm20324, Gm29019, Ttll1, Trabd, 1810021B22Rik, Selenoo, Cimap1b, C230037L18Rik, Hdac7, Ddx23,
Fkbp11, Kcnh3, Gm25897, Lima1, Dip2b, ENSMUSG00000097093, AU021063, Soat2, Pcbp2, Copz1, Hapstr1, Prm1, Gm11172, ENSMUSG00000076258, Rsl1d1, 2610020C07Rik, Snx29, Sdf2l1, Ccdc74a, AA914427, Slc25a1, Dgcr6, Ap2m1, Camk2n2, Eif4g1,
Clcn2, Tra2b, Etv5, Ccdc50, Hes1, Bdh1, Gm15743, Bex6, Timmdc1, Gm49734, Rmp64, Cd96, Gm29686, Cggbp1, Chmp2b, Bach1, Gm49704, Ifngr2, Tmem50b, Mrps6, Slc5a3, Gm49711, 1810053B23Rik, ENSMUSG00000116947, Ttc3,
Psmg1, Gpr31a, Ccr6, Sft2d1, 4930506C21Rik, Gm49987, 6530411M01Rik, Wtap, Gm24867, Tbp, Chd1, Zfp960, Ppp2r1a, Gm49761, Zfp677, Zfp53, Zfp760, Zfp944, Zfp758, Pkmyt1, Tbc1d24, Ccnf, E4f1, Tsc2, Nthl1,
Noxo1, Gfer, Tbl3, Spsb3, Nubp2, Mapk8ip3, Tmem204, Haghl, Stub1, Wdr90, 1700022N22Rik, Axin1, Pacsin1, Snrpc, Tcp11, Gm50238, Stk38, Srsf3, Gm16196, Fgd2, Gm36199, Gm26885, Tbc1d22b, Tmem217b, Gm28052,
Cmtr1, Btbd9, ENSMUSG00000117786, Slc37a1, ENSMUSG00000013562, Pknox1, ENSMUSG00000093323, Gm50455, Gm49999, Zfp799, Zbtb22, H2-K2, H2-Oa, Psmb8, H2-Ob, Btnl2, Nelfe, Skic2, Hspa1l, Hspa1a, Abhd16a, Csnk2b, Gpank1, Ddx39b, Ier3,
Mdc1, Abcf1, Prr3, H2-T24, H2-T10, ENSMUSG00000092277, ENSMUSG00000092317, Runx2, Rrp36, Pex39, Trerf1, Treml6, Trem2, Rftn1, Mydgf, Micos13, Ranbp3, Gtf2f1, ENSMUSG00000109739, Ppp4r1, Ndufv2, ENSMUSG00000097154, Emilin2, Smchd1, Ndc80,
Mettl4-ps1, Lclat1, Ehd3, Xdh, Yipf4, Ttc27, Crim1, ENSMUSG00000117648, Qpct, ENSMUSG00000096415, C330024C12Rik, Gm15978, Gm30794, Gm22542, Zeb1, ENSMUSG00000063087, ENSMUSG00000103138, Arhgap12, Ccny, Cables1, Rmc1, Trappc8, Rnf125, Klhl14, Galnt1,
Gm49976, Slc25a46, ENSMUSG00000092124, Gypc, Fam53c, Lrrtm2, ENSMUSG00000088059, Mir1949, Spata24, Gm50318, Smim33, Gm41693, Zmat2, Hdac3, Rell2, Pcdh1, Yipf5, Gm31019, Tcerg1, Trim36, ENSMUSG00000103616, Lmnb1, Isoc1, Camk2a, Arhgef37,
Sec11c, Gm50118, Chmp1b, Gm50169, Tubb6, Ptpn2, Seh1l, Gm26910, Elac1, Ska1, Cxxc1, ENSMUSG00000088689, Gm23119, Gm23301, Hdhd2, Ctdp1, Gm50419, Cd226, ENSMUSG00000082848, Gm16312, Pitpnm1, Gm50251, ENSMUSG00000117873, Lrfn4, Rbm4,
Pacs1, Mus81, Kat5, Ehbp1l1, Tigd3, Cdc42ep2, Syvn1, Mrpl49, Fau, Arl2, Cdc42bpg, Men1, ENSMUSG00000079467, Nrxn2, Trmt112, Rcor2, Slc22a8, ENSMUSG00000108414, Stx5a, Ints5, Fads1, Mir6993, Ddb1, Tkfc, 4930524O05Rik,
2210404E10Rik, Cd6, Zp1, ENSMUSG00000101264, Ms4a7, Mpeg1, Tle4, ENSMUSG00000118047, Gda, 2410080I02Rik, Tjp2, ENSMUSG00000117979, Zng1, Glis3, Ermp1, Prkg1, 9130016M20Rik, Minpp1, Atad1, Lipn, Lipa, ENSMUSG00000117990, Hectd2, Marchf5, Kif11,
Tbc1d12, Pdlim1, Tll2, Gm46644, Zdhhc16, Exosc1, Hps1, Gm16244, Slc25a28, Erlin1, Cwf19l1, Bloc1s2, Gm6951, Gm20395, Lzts2, Npm3, Gm15491, Oga, Actr1a, Neurl1a, Mxi1, Gpam, ENSMUSG00000118099, Ccdc186, Acbd7,
Msantd7, Hspa14, Fam107b, Prkcq, Hacd1, Gm37437, Msrb2, Arrdc1, Zmynd19, Gm53031, Gm38287, Dpp7, Rabl6, Lcn6, Bmyc, Snapc4, Gm13563, Pmpca, Entr1, Stkld1, Cacfd1, Brd3os, Ralgds, Gtf3c5, Ak8,
BC005624, Usp20, Exosc2, Qrfp, ENSMUSG00000094382, Uck1, Gm37169, St6galnac6, Ak1, Lrsam1, Rpl12, Snora65, Zbtb43, Phf19, Gm13448, Mrrf, Rbm18, Lhx2, Wdr38, ENSMUSG00000085755, ENSMUSG00000098566, ENSMUSG00000098320, Gm13470, Rif1, Nr4a2,
Cytip, Marchf7, Ly75, Spc25, Dlx1as, Dlx1, Gm13708, Mtx2, ENSMUSG00000082152, Hnrnpa3, Gm24574, Gm13670, Agps, Ift70a2, Prkra, Cwc22, Nckap1, Slc43a3, Nup160, Celf1, Psmc3, Gm13778, Arfgap2, Harbi1, Atg13,
Ambra1, Pex16, Cry2, 4631405J19Rik, Mir7001, Ext2, Gm10800, Fjx1, Abtb2, Caprin1, Dph6, Gm13972, Meis2, D330050G23Rik, Spred1, Disp2, Knl1, Rad51, Gchfr, Tyro3, Capn3, ENSMUSG00000105465, Mfap1b, Duoxa2, Duox2,
Slc30a4, Shc4, Eid1, Gm52974, Gm14009, Spef1, Cdc25b, 5330413P13Rik, Tmx4, ENSMUSG00000085709, Gm14210, Tasp1, Ndufaf5, Esf1, ENSMUSG00000001768, Cst7, Abhd12, Zfp341, ENSMUSG00000097602, Trpc4ap, Edem2, Mmp24os1, Cpne1, Rbm12, Gm28036,
Rbm39, Samhd1, Actr5, Gm14221, Top1, Serinc3, 0610039K10Rik, Pkig, Ada, Wfdc2, Dnttip1, Wfdc3, Sulf2, ENSMUSG00000085129, Stau1, Gm25878, Gm20431, Peds1, Nfatc2, Pfdn4, Gm16796, Aurka, Cstf1, Rbm38, Gm20490,
Atp5f1e, Prelid3b, Gid8, Ppdpf, Fabp12, E2f5, Armc1, ENSMUSG00000082766, Gm43671, Tnik, Actrt3, Zmat3, Atp11b, Dcun1d1, ENSMUSG00000085655, Cetn4, Gm43439, Gm43821, Hspa4l, Plk4, Slc7a11, ENSMUSG00000103012, ENSMUSG00000104166, Gm38000, Gm2447,
Rfxap, Erich6, Siah2, 4930593A02Rik, P2ry13, Miso1, Tmem131l, Trim2, Mab21l2, Arhgef11, ENSMUSG00000093230, Mettl25b, Isg20l2, Pmf1, ENSMUSG00000104333, Fdps, Mtx1, Efna1, Adam15, Pmvk, Gm53012, Ilf2, Pip5k1a, Lysmd1, Scnm1,
Mllt11, Ciart, H2ac19, ENSMUSG00000106587, Rpl21-ps11, Prkab2, Phgdh, Gm43121, Man1a2, Ttf2, Sike1, Ptpn22, Phtf1, Phtf1os, Magi3, Gm43331, Rap1a, Dennd2d, ENSMUSG00000050179, Rbm15, Gm43233, Sars1, Fndc7, Abcd3, Arhgap29,
Gm43568, Ank2, Fam241a, Enpep, Gm42629, Col25a1, Rpl34, Gm42997, Lef1os1, Hadh, Cenpe, Ppp3ca, Gm19708, Metap1, Pdlim5, 9530052C20Rik, 2410004B18Rik, Mcoln2, Ctbs, Rpf1, Acadm, Erich3, 1810013D15Rik, Cth, Plag1,
ENSMUSG00000092724, Trp53inp1, Rad54b, Decr1, Osgin2, Cpne3, Nkain3, Usp45, Manea, Mdn1, Rngtt, Gm11934, B4galt1, Gm26049, Nudt2, Dnajb5, Fancg, ENSMUSG00000096974, Gba2, Rnf38, ENSMUSG00000086211, Aldh1b1, Stra6l, Tdrd7, Ncbp1,
Tstd2, Trmo, ENSMUSG00000098518, Mexis, Slc44a1, n-R5s185, Dnajc25, ENSMUSG00000092345, Gng10, E130308A19Rik, Snx30, Pole3, 4933430I17Rik, Tnfsf15, Trim32, ENSMUSG00000088367, Tle1, C630043F03Rik, Snapc3, Ifnb1, Gm13282, Gm12607, ENSMUSG00000087659, Gm12708, 0610025J13Rik,
Patj, Jak1, Sgip1, Gm37253, Bsnd, Ift25, Coa7, Eps15, Faf1, Slc5a9, Trabd2b, ENSMUSG00000028700, Mast2, C530005A16Rik, Rps8, Gm26330, Snord55, P3h1, Ybx1, Gm37817, Hivep3, Scmh1, Gm8439, Gm12900, Gm12926,
Rragc, Gm12905, Meaf6, Gm12932, Zc3h12a, 2610028E06Rik, Thrap3, Gm25323, Trappc3, Clspn, Zscan20, ENSMUSG00000087575, Rbbp4, Zbtb8os, Tmem234, Eif3i, Ccdc28b, Epb41, ENSMUSG00000077323, Taf12, Snora16a, Snhg12, ENSMUSG00000105911, Snora73a, Snhg3,
Eya3, Smpdl3b, Gpr3, Pafah2, Tmem50a, Myom3, Srsf10, Eloa, Hnrnpr, Kdm1a, Alpl, Pink1, ENSMUSG00000098364, Arhgef10l, Rcc2, ENSMUSG00000103366, Fblim1, Tnfrsf1b, Agtrap, Ubiad1, Tardbp, Dffa, Rere, Park7, Tnfrsf9,
Dnajc11, Phf13, Plekhg5, ENSMUSG00000098385, Gnb1, Mib2, Ssu72, Vwa1, Isg15, Fam133b, Gm43017, Pex1, Rbm48, Akap9, Sema3a, Ptpn12, Abcb8, Asb10, Chpf2, Xrcc2, Gm43610, Rbm33, Tmem214, Agbl5, Khk,
Cad, Ppm1g, Nrbp1, Gm9970, Gpn1, ENSMUSG00000107142, Plb1, Gm43312, Yes1, ENSMUSG00000107277, Uvssa, ENSMUSG00000097271, Fgfr3, Poln, Haus3, Htt, Dok7, Gm43020, Fbxl5, Gm43182, Cd38, Gm42983, 4930405L22Rik, ENSMUSG00000029089, Adgra3,
Gm42460, Sepsecs, Arap2, ENSMUSG00000097640, ENSMUSG00000106205, Gm42646, Gm43343, Apbb2, Slc30a9, Nipal1, Gm43499, 1700071G01Rik, Snora26, Dancr, Gm43416, Gm28865, Gm34648, Cxcl2, Ppef2, Art3, Cxcl10, Scarb2, Gm43147, Bmp2k, Gm9484,
Hnrnpd, Gm36793, Tgfbr3, Tmem175, Gak, A630023P12Rik, Tfip11, Tmem119, Selplg, Alkbh2, Kctd10, Ube3b, Fam222a, Ankrd13a, 4930515G01Rik, 2210016L21Rik, Cit, Gm13842, Gm43637, Vsig10, ENSMUSG00000072688, Spring1, Rnft2, Gm43275, Plbd2,
Tpcn1, Dtx1, Hectd4, Adam1a, Gm42878, Acad12, Acad10, Brap, Atxn2, ENSMUSG00000104872, Anapc5, A930024E05Rik, 4932422M17Rik, Psmd9, Diablo, Gm32585, Scarb1, Bri3bp, Sfswap, ENSMUSG00000104873, Chchd2l2, Limk1, Tmem270, 9030607J07Rik, Tmem120a,
Lrwd1, Alkbh4, ENSMUSG00000092402, ENSMUSG00000106190, Ache, Gm42456, Srrt, Lrch4, Mepce, Cops6, Mblac1, Zfp157, Get4, Adap1, Sdk1, Kdelr2, Gm20635, Usp42, Eif2ak1, Bri3, Mtif3, Ubl3, ENSMUSG00000087647, Gm43332, ENSMUSG00000106734,
Samd9l, Vps50, Bet1, C1galt1, Mios, Tmem106b, Gpr85, ENSMUSG00000085264, Cep41, Copg2, ENSMUSG00000085321, Exoc4, Akr1b1, Tmem140, Creb3l2, Gm7492, Luc7l2, Rab19, Mkrn1, Gm10244, Ndufb2, Gm16272, Trbv3, Gm44284, Arhgef5,
Rny1, Zfp212, Zfp777, Krabd3, Gm16630, Gm45021, Gimap4, ENSMUSG00000044867, Tra2a, Spmip4, Gm28402, Nod1, Herc3, Gprin3, Smarcad1, Igkv1-133, Igkv9-123, Igkv17-121, Igkv1-108, Igkv10-96, Igkv10-95, Igkv4-78, Igkv4-57, Igkv6-32, Igkv8-30,
Igkv8-27, Igkv6-25, Igkv8-21, Igkv6-17, Igkv8-16, Igkv6-14, Igkv3-7, Gm23346, Gm43906, Immt, Gm44771, ENSMUSG00000108371, 0610030E20Rik, Kcmf1, Aup1, Htra2, Nagk, Sfxn5, 4930553P18Rik, Timcc, Pcyox1, Pcbp1, Gmcl1, Gm44036, Anxa4,
Arhgap25, Gm44198, Copg1, ENSMUSG00000097730, Gm15612, 4930512J16Rik, Tmf1, ENSMUSG00000088699, Itpr1, Arl8b, Setd5, Gm43935, Efcab12, Plxnd1, Zfp422, Zfp637, ENSMUSG00000042087, Ninj2, Ccdc77, Il17ra, Bcl2l13, Foxj2, Gm26826, Necap1, Eno2,
4930417O13Rik, Ltbr, Akap3, Tigar, Clec7a, Klra1, Gm44182, Ybx3, Gm17088, Gm17089, Mansc1, Gpr19, 2810454H06Rik, Gm34391, Gm19434, Fam234b, Emp1, H2aj, ENSMUSG00000105415, Etnk1, Rassf8, ENSMUSG00000085658, Tm7sf3, Med21, Ergic2,
Ipo8, 2610017A05Rik, Amn1, Ndufa3, Gm15931, Ppp1r12c, Tnnt1, Ppp6r1, Cox6b2, Isoc2a, Gm45133, Zscan18, Zfp110, Zfp446, Ube2m, Selenow, Sae1, Zc3h4, Ceacam9, Ppp5c, Six5, Vasp, Polr1g, Gm23099, Trappc6a,
Bloc1s3, Ppp1r37, Zfp114, Zfp108, Zfp428, Gm53033, Gm44970, Erf, Tgfb1, Hnrnpul1, Egln2, Coq8b, ENSMUSG00000087371, ENSMUSG00000108592, Zfp60, Zfp974, Timm50, ENSMUSG00000077711, Plekhg2, Pak4, Ech1, Yif1b, Sipa1l3, Zfp420, Haus5,
Gm21982, Pdcd2l, ENSMUSG00000086184, Gm45096, Gpatch1, Slc7a9, Dpy19l3, Zfp507, E130304I02Rik, Zfp141, Ctu1, 1700008O03Rik, Mybpc2, Akt1s1, Tbc1d17, Mir707, Prr12, Kash5, Tead2, Bcat2, Tsg101, Siglech, ENSMUSG00000094218, E030018B13Rik, Mir6416,
Gm44752, Lysmd4, 1700112J16Rik, Lrrc28, Pgpep1l, Gm44734, Slco3a1, Iqgap1, Nmb, Sec11a, Cpeb1, ENSMUSG00000109401, Mex3b, Stard5, Gm16638, ENSMUSG00000109341, Gm44995, Gm44507, Gdpd5, ENSMUSG00000109002, Lipt2, Relt, Gm45548, ENSMUSG00000110195, Mir139,
Trim21, Or52k2, Or52f1-ps1, Trim6, Trim12a, Gm15133, Trim12c, Fhip1b, Gm44864, Ipo7, Eif4g2, Mical2, Bmal1, Xylt1, Gm45236, Gde1, Uqcrc2, Gm45112, Pdzd9, ENSMUSG00000108935, Plk1, ENSMUSG00000086942, Xpo6, Spns1, Rabep2,
Sh2b1, Tbc1d10b, Zfp689, Srcap, 1700008J07Rik, Rnf40, Cfap119, Bcl7c, Mir762, Ctf1, Setd1a, ENSMUSG00000108479, Itgam, ENSMUSG00000108596, Gm44891, Oat, Lhpp, Abraxas2, Cfap46, Rnh1, Rassf7, Pnpla2, Krtap5-4, Nadsyn1, LTO1,
Bc1, Ccnd1, Pex11g, Fcor, Gm39121, Snapc2, Cers4, Gm36956, Gm7461, Gm6410, Gm32540, Gm45592, Mcf2l, Smim19, Slc20a2, Gpat4, ENSMUSG00000103925, ENSMUSG00000110127, AI429214, Vps37a, Cnot7, Nek1, Cbr4, Csgalnact1, Ell,
Lrrc25, Lsm4, Mpv17l2, Mvb12a, Colgalt1, Zfp961, ENSMUSG00000088460, Fam32a, ENSMUSG00000097000, Abce1, ENSMUSG00000109587, Gipc1, Asf1b, Gm10644, Lyl1, G430095P16Rik, ENSMUSG00000087685, Prdx2, Thsd8, Tnpo2, Man2b1, 4921524J17Rik, 1700051O22Rik, Dnaja2, N4bp1,
Tent4b, Bbs2, Dok4, Csnk2a2, Cnot1, Got2, Tk2, Terb1, Nae1, Ca7, Pdp2, ENSMUSG00000099465, B3gnt9, Tradd, Fbxl8, Pard6a, Acd, Chtf8, Ist1, Vac14, Ddx19a, Ddx19b, Adat1, Dynlrb2, Mphosph6,
ENSMUSG00000074065, Cotl1, Klhl36, 6430548M08Rik, Cox4i1, Emc8, Gm27021, Map1lc3b, Snai3, Trappc2l, Galns, Spg7, Vps9d1, Fanca, Afg3l1, Nup133, Gm45890, Galnt2, Gm11168, Gm10720, Mir101c, Alkbh8, Mir5618, Birc2, Yap1,
Gm45494, Amotl1, ENSMUSG00000059658, Gm16302, Bkgd, Cep295, Zfp558, Pin1, Gm24067, Tyk2, Cdc37, Smarca4, Dock6, Ccdc159, Tmem205, Swsap1, Rgl3, Elof1, ENSMUSG00000111856, Gm38346, Tirap, Cdon, Nrgn, Zfp202, Gm20444,
Cbl, C2cd2l, H2ax, ENSMUSG00000105072, Gm48853, Bcl9l, Cd3e, Gm48720, Smim35, Fxyd6, Cul5, Rab39a, Sin3a, Csk, Tle3, Glce, Mir5133, Smad3, Map2k1, Tipin, Spg21, Oaz2, Lactb, ENSMUSG00000104432, Gm27255,
Gnb5, ENSMUSG00000099094, Gclc, Gm47818, Eef1a1, Gm37307, ENSMUSG00000111820, Ttk, Zfp949, Tmed3, 4930524O08Rik, Ctsh, Plscr4, ENSMUSG00000097777, Gm37195, Rasa2, Spsb4, Topbp1, Cdv3, 5830418P13Rik, Gm47328, Gm28959, Parp3, Rrp9, Manf,
ENSMUSG00000090207, Zmynd10, Ifrd2, Gm16343, Ccdc71, Dalrd3, Gm4644, Dhx30, Smarcc1, Gm42638, Ccdc12, Ccrl2, Rp31-ps19, Clasp2, 4930520O04Rik, ENSMUSG00000052724, Gm33460, Gm2415, Plcd1, Dlec1, Slc22a14, Scn11a, Wdr48, Gm2449, Gorasp1,
Ttc21a, Cx3cr1, ENSMUSG00000111792, ENSMUSG00000110730, Gm34425, Ulk4, ENSMUSG00000110863, Zbtb47, ENSMUSG00000097820, Exosc7, Zdhhc3, Limd1, Gm17020, Fyco1, Wdr13, Gm14515, AA414768, Usp11, Gm14541, Rpl39, Ndufa1, Rnf113a1, Cul4b, Thoc2, Mbnl3,
ENSMUSG00000087365, Pabir2, Mospd1, F9, Fmr1, ENSMUSG00000098736, Vma21, Hcfc1, Gdi1, Dxz4, Zfx, Arhgef9, Las1l, Dlg3, Il2rg, ENSMUSG00000092463, Taf1, Cited1, Gm14858, Gm19200, ENSMUSG00000099287, ENSMUSG00000098825, Pgk1, Cysltr1, Chmp1b2,
Tent5d, Chm, Dach2, Btk, Gla, Hnrnph2, Tmem164, Vcf2, Maged2, Phf8, Hsd17b10, Mageh1, 9530051G07Rik, Sms, Pdha1, Cdkl5, Ctps2, Egfl6, Rb1cc1, ENSMUSG00000090031, Gm38372, Rrs1, ENSMUSG00000079671, Rpl7, Tmem70,
Gm29649, Spata31e2, Phf3, Eif5b, Txndc9, Gm37707, 1700066B17Rik, Il1r2, Slc67a2, Fhl2, Gm28177, Stk17b, Coq10b, ENSMUSG00000103030, Mpp4, Bmpr2, Pard3b, ENSMUSG00000098850, Gm28981, Bard1, Rpl37a, Gm37931, Wnt6, Cdk5r2, Acsl3,
Utp14b, Wdfy1, ENSMUSG00000104497, Gm6189, Armc9, Pde6d, Efhd1, Gm29538, Gm38130, Arl4c, Sh3bp4, ENSMUSG00000101662, Gm28199, ENSMUSG00000100253, Gm28382, Ndufa10, Bok, Thap4, Atg4b, Gal3st2c, Gm7891, Macir, Tnfrsf11a, Gm37779, Tmem177,
Marco, Nckap5, Gm37510, Thsd7b, ENSMUSG00000086706, Fcmr, ENSMUSG00000099959, Nucks1, Gm37368, Tmem183a, Mgat4e, Lad1, Inava, Gm26979, Gm26930, Nek7, Gm37777, Rgs1, ENSMUSG00000077516, Edem3, Gm15479, Gm29291, Gm29282, BC034090, Fam20b,
ENSMUSG00000103325, Tnfsf4, Fasl, Dnm3, Creg1, Cd247, Gm37469, ENSMUSG00000095752, Olfml2b, Fcrlb, Gm10522, Fcgr3, Fcer1g, F11r, Gm37010, Slamf6, Gm7804, Slamf8, Ifi208, Ifi204, Mndal, Ifi211, Gm38328, ENSMUSG00000101746, Desi2,
Hnrnpu, Smyd3, Tfb2m, Cnst, ENSMUSG00000104202, Gm36961, Trp53bp2, ENSMUSG00000073482, Mia3, Dusp10, 1700056E22Rik, Gm37800, Iars2, Gm37785, Eprs1, ENSMUSG00000097261, Cenpf, Ptpn14, Vash2, Atf3, D730003I15Rik, Gm37074, ENSMUSG00000100872, Sertad4, Gm38118,
Gm22739, Gm21321, 4930598N05Rik, Epm2a, Aig1, Gm48843, Gm48845, Gm24343, Gm48844, Gm37299, Ccdc28a, ENSMUSG00000096977, Slc35d3, ENSMUSG00000092051, Myb, E030030I06Rik, H60b, ENSMUSG00000097012, Vnn3, Stx7, Mir6905, Akap7, ENSMUSG00000111950, Zup1, Nt5dc1,
Hdac2, Amd1, Smpd2, Ppil6, Armc2, 1700016J18Rik, ENSMUSG00000085666, Sobp, Bend3, Mtres1, Gm48065, Hace1, Sim1, Gm26257, Gm49339, Lilrb4b, Gopc, Gm47580, ENSMUSG00000093406, Pkib, Smpdl3a, Gm53043, Sgpl1, Neurog3, Mir7662,
Stox1, Gm48353, Mypn, Sirt1, Nrbf2, Tmem26, Lrrc75b, Cabin1, Ddt, Derl3, Chchd10, Vpreb3, Prmt2, Dip2a, Lss, Adarb1, Ube2g2, Icosl, ENSMUSG00000064317, Cstb, 2610008E11Rik, Bsg, Tmem259, ENSMUSG00000095615, Abca7,
Gpx4, Atp5f1d, Adamtsl5, Mir6912, Oaz1, Eef2, Tektip1, Gm16104, Nfic, Gna11, Tle2, Gm15917, Zfp873, Hcfc2, Gm4799, Gm40723, Tcp11l2, Gm25657, Cry1, Gm48307, Dram1, Utp20, Mir1931, Mir7688, Nr2c1,
Tmcc3, Plxnc1, Socs2, 5730420D15Rik, Nudt4, Gm33377, Gm47719, Gm47718, ENSMUSG00000094523, ENSMUSG00000080347, Poc1b, Gm15666, Pawr, ENSMUSG00000112246, Tph2, Tmem19, Kcnmb4os2, Gm26579, Gm47899, ENSMUSG00000112458, ENSMUSG00000112029, Gm47480, Hmga2, Gm38289, Kics2,
Rxylt1, Slc16a7, ENSMUSG00000112208, Atp23, Inhbe, Shmt2, ENSMUSG00000086499, Cs, Smarcc2, Ormdl2, Sarnp, ENSMUSG00000087111, Gm11947, Smtn, Morc2a, Pes1, Gm11959, Mtmr3, Rasl10a, Gm11963, Xbp1, Mrps24, Gck, Zmiz2, Snora9,
Snhg15, Zpbp, Fbxo48, Pno1, Dnaaf10, ENSMUSG00000093168, Ehbp1, Tmem17, Commd1, Commd1b, Ahsa2, 1700030C12Rik, Gm47279, ENSMUSG00000055010, Acyp2, Stc2, Gm12107, Cpeb4, Nsg2, Mpg, Efcab9, Kcnmb1, Pttg1, Slu7, ENSMUSG00000082750,
Nipal4, Itk, Havcr2, Gm25296, Gm5431, Or2v1, Zfp354b, Phykpl, Gm39822, Xtbd1, Ube2b, Gm12204, Cdkl3, Mir3061, Zcchc10, Fnip1, Tnip1, Slc36a3os, Atox1, Larp1, Gemin5, 1810065E05Rik, Or5af1, H2bc27, Snap47,
Jmjd4, Mprip, ENSMUSG00000087249, Mir6921, Mief2, Fbxw10, Mir6406, Aurkb, Gm12306, Kcnab3os, Rnf227, Spem3, 2810408A11Rik, Neurl4, Gabarap, Dlg4, Mgl2, Gm12311, Slc16a13, 4930544D05Rik, Gm12320, Rabep1, Rpain, Nup88, C1qbp,
Dhx33, 9230020A06Rik, Atp2a3, Haspin, Gm28180, Mir132, Mir212, 1700016P03Rik, Rtn4rl1, ENSMUSG00000106179, Tlcd2, Eral1, Tlcd1, Spag5, Nlk, Nos2, ENSMUSG00000084969, Tmem98, Ccl12, Lig3, Gm11423, Slfn1, Gm48467, Taf15, Ccl6,
Wfdc21, Tada2a, Znhit3, Chct1, ENSMUSG00000069785, Ints2, Ska2, Prr11, Ppm1e, ENSMUSG00000095969, ENSMUSG00000098925, ENSMUSG00000105115, Mks1, Dynll2, ENSMUSG00000108634, Msi2, C030037D09Rik, Scpep1, Coil, Pctp, Hlf, Ankrd40, Xylt2, Gm11542, Gm11541,
Hoxb6, Hoxb5, Hoxb4, Nfe2l1, ENSMUSG00000087117, Mrpl45, ENSMUSG00000085586, ENSMUSG00000093004, Gm11630, Pgap3, Psmd3, Msl1, Cdc6, Gjd3, Nt5c3b, Odad4, Kat2a, Rab5c, Plekhh3, Ramp2, Rnd2, Hdac5, Mir8101, Hrob, Eftud2,
Dnaaf19, Kif18b, Dcakd, Hexim2, Nsf, Gm11659, Gm11624, Snord104, Gm22711, ENSMUSG00000105884, Gm11706, Gm11707, Mir6932, Gm11656, ENSMUSG00000045065, 1700092K14Rik, Dnai2, Gpr142, Cd300lb, Grin2c, Fads6, Ush1g, Otop2, Cdr2l, Kctd2,
Atp5pd, Slc25a19, Smim5, Unc13d, Rnf157, Mxra7, ENSMUSG00000054418, Cbx4, Mir1932, Tepsin, Ndufaf8, ENSMUSG00000093264, Mir6935, 0610009L18Rik, Gps1, Rfng, Cd7, Narf, Fn3krp, Kif3c, Fkbp1b, 1700022H16Rik, Cyria, Gm48607, Cimip5,
ENSMUSG00000113093, Taf1b, Rrm2, Cmpk2, Eipr1, Dld, Gm29541, ENSMUSG00000112865, ENSMUSG00000112171, Gm18726, Gm16267, F730043M19Rik, Hdac9, Ankmy2, ENSMUSG00000114141, Immp2l, Dnajb9, Mir5627, Coch, Dtd2, ENSMUSG00000095590, Cfl2, ENSMUSG00000113209, Gm22973, Mia2,
Gm47870, Gm31447, Rps29, ENSMUSG00000099021, ENSMUSG00000105788, ENSMUSG00000106279, 9330151L19Rik, Gm49383, Klhdc1, Nemf, ENSMUSG00000099250, ENSMUSG00000105145, ENSMUSG00000105398, Atl1, Map4k5, Gm3086, Nin, Frmd6, ENSMUSG00000113900, Dhrs7, Gm8075, Gm39473, Esr2, Max, Pigh,
Rdh11, Gm47752, ENSMUSG00000097729, Pnma1, ENSMUSG00000113052, Ylpm1, Pgf, ENSMUSG00000113249, Tgfb3, Gm48008, Gm48873, Sel1l, Eml5, Gm47207, Gm48381, Gm20702, Lgmn, Itpk1, Gm45777, Serpina3i, Gm47650, ENSMUSG00000088789, Gm16084, ENSMUSG00000112971, ENSMUSG00000112940,
ENSMUSG00000113361, Hsp90aa1, ENSMUSG00000091498, Tecpr2, Cinp, 2810029C07Rik, Ckb, Coa8, Bag5, Gm15995, Rd3l, Cep170b, ENSMUSG00000113830, Jag2, Gm37944, ENSMUSG00000094164, ENSMUSG00000095565, Ighv2-7, ENSMUSG00000096638, ENSMUSG00000094509, Ighv14-2, ENSMUSG00000102364, Gm30948, ENSMUSG00000104452, ENSMUSG00000095197,
ENSMUSG00000102313, ENSMUSG00000102332, Ighv1-62-2, Ighv8-13, ENSMUSG00000106599, ENSMUSG00000096020, Ighv1-84, Cdca7l, Dnah11, ENSMUSG00000114091, Calm4, Net1, ENSMUSG00000053499, Gm47405, Heatr1, Gpr137b-ps, Gpr137b, Gng4, B3galnt2, Psma2, Mrpl32, Trgv4, ENSMUSG00000076746, Stard3nl, Gm42683,
Gm47806, Zkscan3, H2ac13, ENSMUSG00000105014, H2bc15, H2bc22, H2ac22, ENSMUSG00000106281, H2bc12, H2ac12, ENSMUSG00000104608, H4c8, Gm11335, H2bc9, H1f4, ENSMUSG00000088030, H2bc3, H2ac5-ps, ENSMUSG00000106595, H2ac4, ENSMUSG00000106203, H4c2, Gm22013, Foxf2, 1700018A04Rik,
ENSMUSG00000098266, D930007J09Rik, Serpinb1a, Fam50b, Cdyl, Lyrm4, Nrn1, ENSMUSG00000100932, ENSMUSG00000114828, Gm49350, Eef1e1, Gm26877, Phactr1, Gm34084, Dtnbp1, 5033430I15Rik, Gm47523, Tpmt, Kdm1b, Rnf144b, Gm25394, Spin1, Gm48190, 4921525O09Rik, Nfil3,
Sfxn1, Simc1, Arl10, Cdhr2, B4galt7, Caml, B230219D22Rik, Klhl3, Ubqln1, Spata31d1e, Ctla2b, Gm49392, ENSMUSG00000113081, ENSMUSG00000076246, Zfp935, Fbp2, Gm48812, Zfp367, Gm47513, 1810034E14Rik, Ctsl, Cdk20, ENSMUSG00000113696, Zfp369, ENSMUSG00000113909,
Pcsk1, ENSMUSG00000089827, Lysmd3, Mir9-2, ENSMUSG00000102969, Vcan, Rps23, Ssbp2, Mtx3, AW495222, ENSMUSG00000093106, F2rl2, Gm48133, Gm35215, Zfp366, Bdp1, Mast4, Nln, Sgtb, Lrrc70, ENSMUSG00000114307, Gm38397, ENSMUSG00000114656, Plpp1, Mtrex,
Dhx29, Gm41071, Fst, Gm47040, Mocs2, Itga1, Gm49395, Mrps30, ENSMUSG00000097411, Gm20769, Dnase1l3, Abhd6, Thoc7, Gm48860, Rtraf, Pofut4, Vcl, ENSMUSG00000114875, Comtd1, A430057M04Rik, ENSMUSG00000114352, Rps24, Gm47907, Gm32307, Appl1,
Tkt, Gm48953, Ptger2, Gm49364, Ero1a, Gm48933, ENSMUSG00000115100, Gm10371, Gm49132, Fbxo34, Atg14, ENSMUSG00000115571, Gm49156, Gm37194, Tlr11, Osgep, Apex1, Rnase11, Mettl17, Gm49256, Trav7-1, Trav11n, Trav13n-4, Traj38, Traj37,
4931414P19Rik, Mir686, Mir6948, ENSMUSG00000040840, Ppp1r3e, Cmtm5, Zfhx2, Jph4, Zmym2, Micu2, ENSMUSG00000097303, Phf11a, Phf11d, ENSMUSG00000102151, Kif13b, Gm26225, Extl3, Gm48449, Esco2, Mir6539, Chmp7, Ppp3cc, Gm49293, Gm41206, Htr2a,
Lrch1, Gm4278, ENSMUSG00000092774, ENSMUSG00000115637, Rgcc, Mtrf1, Kbtbd6, Pcdh17, Gm41231, Gm49269, Mir5130, Kctd12, Gm34643, 4930432J09Rik, Mir17hg, Gpc5, Oxct1, ENSMUSG00000087221, Gm15632, Gm49095, ENSMUSG00000088749, Amacr, Mtmr12, ENSMUSG00000115204, Mir7212,
ENSMUSG00000115641, Trio, 9430069I07Rik, Stk3, Osr2, Gm48965, Spag1, ENSMUSG00000115715, Gm49262, Gm49314, ENSMUSG00000115547, Lrp12, Emc2, Gm10373, Eny2, Nudcd1, Rad21, Ccn3, Fam91a1, ENSMUSG00000116498, Tmem71, ENSMUSG00000091412, Ndrg1, ENSMUSG00000116380, Ccdc166,
Gpaa1, Hgh1, Mroh1, Fbxl6, Slc52a2, Rpl8, Apol8, Eif3d, Kctd17, ENSMUSG00000084864, Pdxp, Gm10863, Mir1943, Kdelr3, Rpl3, Tab1, ENSMUSG00000115962, Enthd1, 4930483J18Rik, Tef, Pmm1, Smim45, Ndufa6, Cyp2d22, Cyb5r3,
Gm49463, ENSMUSG00000115925, Gm49539, Gramd4, Pim3, Tubgcp6, Plxnb2, Sbf1, Ncaph2, Lmf2, ENSMUSG00000118456, Twf1, Scaf11, Kansl2, Cacnb3, Kmt2d, Rhebl1, Troap, Gm34284, C1ql4, Prpf40b, Racgap1, Slc11a2, ENSMUSG00000084688, Tamalin,
A330009N23Rik, Spryd3, Myg1, Map3k12, Npff, D930007P13Rik, Nfe2, Trap1, Pam16, Cdip1, Ubald1, Nudt16l1, Gm16861, Anks3, Dnaaf8, Clec16a, Rmi2, ENSMUSG00000088543, Gm15897, Mrtfb, Bmerb1, Ifitm7, Abcc1, Snai2, Spidr,
Gm49684, Gm49683, Vpreb1b, Prodh, Ranbp1, Trmt2a, Comt, Cdc45, Ufd1, Iglj3, Iglv3, A930003A15Rik, ENSMUSG00000099233, Gm49598, Yeats2, Abcf3, Gm15760, Fam131a, ENSMUSG00000116922, Bcl6, Il1rap, Fam43a, Gm49757, Gm49756, ENSMUSG00000116617,
Ubxn7, Tfrc, Tnk2os, Lrch3, Kalrn, ENSMUSG00000086324, Popdc2, Pla1a, Atp6v1a, Cd200r1, Plcxd2, Bbx, 4930542D17Rik, ENSMUSG00000022639, Cblb, Alcam, Cldnd1, Gm25986, Arl13b, Usp25, Mir99ahg, Gm11146, Jam2, Urb1, ENSMUSG00000065811,
Atp5po, ENSMUSG00000087190, ENSMUSG00000116964, Gm48978, Pigp, Dyrk1a, Gm26622, Dynlt1f, ENSMUSG00000023809, Mpc1, 4930452A19Rik, Lix1, Vmn1r-ps149, Zfp983, ENSMUSG00000117070, Zfp40, Bicdl2, Tnfrsf12a, Prss22, Pdpk1, Abca17, Pgp, Meiob, Fahd1, Nme3,
Clcn7, Ube2i, Lmf1, Rab11fip3, Decr2, Nme4, Mrpl28, Gm49774, Smim29, ENSMUSG00000116884, Rps10, ENSMUSG00000087387, Gm49804, Ilrun, Gm49874, Fance, Fkbp5, Srpk1, Gm49864, Cdkn1a, ENSMUSG00000117050, Rab44, Ccdc167, ENSMUSG00000117434, Gm50240,
ENSMUSG00000089622, Wdr4, Gm50103, Ephx3, Wiz, Zfp811, Gm26693, Zfp870, Zfp81, Hnrnpm, Ndufa7, Rps28, BC051226, Tapbp, Gm19412, B3galt4, AA388235, Slc39a7, Rxrb, Gm20427, H2-DMa, Gm50335, Tap1, Psmb9, H2-Eb2,
Btnl1, Gpsm3, Pbx2, Rnf5, Agpat1, Stk19-ps1, Dxo, Whr1, Lsm2, ENSMUSG00000073415, Vars1, Clic1, D17H6S53E, Gm20522, Bag6, Lta, Gm22589, H2-Q7, Tubb5, 2310061I04Rik, Gm16279, Ppp1r10, ENSMUSG00000092368, H2-T7, ENSMUSG00000092457,
H2-M6-ps, Adgrf1, ENSMUSG00000073394, Spats1, Nfkbie, Hsp90ab1, Mrpl14, Tmem63b, Dlk2, Mir6976, Mrpl2, Klc4, Ubr2, Mrps10, Taf8, Treml4, Kcnh8, Gm27217, Efhb, Pot1b, Adgre4, Zfp119a, Ebi3, Stap2, Dpp9,
Ptprs, Vmac, Rfx2, Mllt1, Slc25a23, Efna5, Fbxl17, Fer, ENSMUSG00000117229, Gm4705, ENSMUSG00000117315, Gm49877, Spast, Atl2, ENSMUSG00000117375, Cox7a2l, Mta3, Haao, Lrpprc, Epas1, Pigf, Cript, Ttc7, 4833418N02Rik, Calm2,
Thoc1, Gm49970, Zfp521, ENSMUSG00000117613, E430002N23Rik, Slc39a6, Elp2, Map3k2, Bin1, Cdc23, Reep2, Snhg4, Ecscr, ENSMUSG00000091842, ENSMUSG00000100320, Pcdhga1, Gm37118, Pcdhgb2, Arap3, Gm4949, Sh3rf2, Lars1, Ccdc112, ENSMUSG00000088804, Csnk1g3,
Prrc1, Slc27a6, Slc26a2, Apcdd1, Gm50128, Gm50368, ENSMUSG00000117889, 2010010A06Rik, Katnal2, ENSMUSG00000118373, Rbfa, Gm50211, Mbp, Gm30889, Tshz1, ENSMUSG00000118225, Timm21, Fbxo15, Gm50386, Ppp6r3, Ptprcap, Rhod, A930001C03Rik, Rbm4b, Actn3
